HBS1L
Homo sapiens, miEAA, NPInter mature

microRNAs (33):
hsa-miR-4276, hsa-miR-32-3p, hsa-miR-3150a-3p, hsa-miR-3148, hsa-miR-369-3p, hsa-miR-377-3p, hsa-miR-200c-3p, hsa-miR-590-3p, hsa-miR-3126-3p, hsa-miR-569, hsa-miR-182-3p, hsa-miR-218-1-3p, hsa-miR-549a-3p, hsa-miR-875-3p, hsa-miR-510-5p, hsa-miR-3144-3p, hsa-miR-125b-2-3p, hsa-miR-429, hsa-miR-125b-5p, hsa-miR-151a-3p, hsa-miR-374a-3p, hsa-miR-29b-2-5p, hsa-miR-374b-3p, hsa-miR-452-3p, hsa-miR-190a-5p,
hsa-miR-1245a, hsa-miR-371a-3p, hsa-miR-149-3p, hsa-miR-889-3p, hsa-miR-200b-3p, hsa-miR-513b-5p, hsa-miR-130b-3p, hsa-miR-190b-5p
